Curated Gene Ontology annotations of one organism
Evidence codes: IDA direct assay; ISS sequence or structural similarity

extracellular region (cellular component, GO:0005576)
- tcpB (Probable 2' cyclic ADP-D-ribose synthase TcpB): located in, ISS

host cell plasma membrane (cellular component, GO:0020002)
- tcpB: located in, ISS

NAD+ nucleosidase activity (molecular function, GO:0003953)
- tcpB: enables, IDA PMID:29395922

protein homodimerization activity (molecular function, GO:0042803)
- hemF (Oxygen-dependent coproporphyrinogen-III oxidase): enables, ISS

NAD+ catabolic process (biological process, GO:0019677)
- tcpB: involved in, IDA PMID:29395922

Organism: Brucella melitensis ATCC 23457
